histone H3K56me2/H3K56me3 demethylase activity
Homo sapiens, Gene Ontology annotations

Catalysis of the removal of a methyl group from a tri or a dimethyl-lysine residue at position 56 of the histone H3 protein.

Identifier: GO:0140760
Synonyms: histone H3-tri/dimethyl-lysine-56 demethylase activity
Parent terms: is a 2-oxoglutarate-dependent dioxygenase activity; is a histone H3 demethylase activity
Aspect: molecular function
Evidence codes: IDA direct assay; IEA electronic annotation

Genes annotated directly (1):
- KDM4E (lysine demethylase 4E): enables, IDA PMID:23451023; IEA
